intermediate spinal muscular atrophy
Homo sapiens, Alliance of Genome Resources disease annotations

A childhood spinal muscular atrophy that is characterized by progressive muscular weakness and respiratory failure, develops in children between the ages of 6 and 12 months and drastically reduces length of life, and has material basis in mutations in the SMN1 or SMN2 genes that are required for the survival of motor neurons.

Identifier: DOID:0050530
Synonyms: SMA2; SMA II; spinal muscular atrophy 2; spinal muscular atrophy, infantile chronic form; spinal muscular atrophy, intermediate type; spinal muscular atrophy, type 2
Parent terms: is a autosomal recessive disease; is a childhood spinal muscular atrophy
Evidence codes: IAGP association of genotype and phenotype; IEA electronic annotation

Associated genes (2):
- SMN1 (survival of motor neuron 1, telomeric): implicated, IAGP | implicated via orthology, IEA based on Smn (Dme)
- SMN2 (survival of motor neuron 2, centromeric): implicated via orthology, IEA based on Smn (Dme)
